Factor: ZNF33A (zinc finger protein 33A)
Species: Homo sapiens
Database: GTRD 20.06
Method: at least one ChIP-seq meta-cluster of the factor in the promoter, -1000 to +100 bp from the transcription start site

Bound genes (303):
ZNF230-DT, XPO5, BX284668.6, ZNF420, YAP1-DT, ENSG00000217527, STUM, ENSG00000225975, MTF2, ITM2A, MAP2K5, UROD, TRIM33, ENSG00000255663, AL359921.1, KRT19, ELOVL2-AS1, USPL1, LOC124904701, HSPA4L, AL357314.1, AKT2, IFT122, EPCIP-AS1, EPB41,
CTBP2, ENSG00000159216, NUDT19, SLC19A2, RNU4-77P, SULF1, BMS1P4-AGAP5, AURKB, SHKBP1, RCAN1, ENSG00000219993, AL138831.2, MT-RNR1, AC006946.2, DNTTIP1, PPP1R9B, ZNF569, SCUBE1-AS1, PHB2, PEX26, CALM3, GTF3C2-AS1, C11orf71, TRAC, LGALS8,
EWSAT1, WAS, FXYD5, AC016933.1, LINC00670, MT-TF, AC005410.2, ENSG00000224479, GLUD1P3, WDR43, ENSG00000227776, HMGB1, ARIH1, RHOJ, TGFBRAP1, MAP2K6, MKRN2OS, ENSG00000230021, ENSG00000179038, CYP2G1P, ENTPD4, AK6P1, ENSG00000280426, HARS2, ERVH48-1,
ZNF570, VPS13A, POLR2B, ENSG00000250519, GGA1, ENSG00000267653, NREP, NBPF1, PBLD, ZNF225, MTCO3P12, ENSG00000124593, CFL1P1, GTF3C2, RBM7, ZNF230, Metazoa_SRP, MIS18A, ENSG00000215158, TFPI2, MEGF11, AL158211.3, DNAH14, ENSG00000279453, ANKRD7,
AC022903.1, AC073575.1, DLL3, AC123595.2, LOC124900275, CYP4Z2P, AC016027.1, LINC02465, NCOA7, SIPA1L2, HARS1, NDUFA1, ENSG00000267475, KDM6A, RNF145, WDR70, LUCAT1, VPS53, N4BP2, DNAJB12, MCAT, ENSG00000174930, SHPRH, ALDOC, GTPBP3,
TFAP4, PTGES3P4, Y_RNA, LOC101927572, GOLGA2P5, IRF2BP2, ZNF155, NCAM1-AS2, CCNL1, ENSG00000242314, KLHL27, GABARAPL1, WFDC3, RERE, ATF3, EMG1-1, CKLF-CMTM1, ZNF383, ENSG00000270876, C2CD5, FRS3, AAGAB, CD247, A4GALT, NEMP1,
NUP37, NAA38, ECHDC2, ENSG00000278026, ERCC1, AC020656.1, LOC124902860, SLC24A1, LOC124900498, PRPF18, ENSG00000224436, ENSG00000236056, BMS1P4, ENSG00000267209, STX4, SLC6A12, LINC-PINT, DNASE1L3, EMG1, SAMM50, MIR142HG, ENSG00000270394, ENSG00000251447, TUBG2, ALKBH6,
RNU6-995P, FIG4, EDN2, BRINP2, ENSG00000224662, STX6, SPEF2, LINC00662, MTERF1, ZNF224, CKLF, ENSG00000282682, NOXO1, ENSG00000278918, ECE1, PAXBP1, CYB5D1, MAP3K10, CEP170, NCAM1, ST7-AS2, ENSG00000248283, AMOTL1, HNRNPA1P64, PIK3R5,
RN7SKP195, GSTO1, DNAJC28, SLC37A3, ENSG00000226355, THUMPD3-AS1, LOC124904983, RARA, SEC62, AC100835.1, SRCIN1, RN7SL299P, SMIM10L1, PHOSPHO1, SPOP, MACF1, ANO8, ZNF221, COQ8B, PSG5, REV3L, DCP1B, TMEM127, DHX40, B3GNT4,
SPATA24, TULP4, COX16, SRP68, GGCT, RAB33B-AS1, AC027088.2, TXNDC16, LINC02273, FTL, C11orf52, SERPINE1, ENSG00000259346, AC100778.1, CPT2, ZSCAN5A-AS1, CHCHD1, RAP1GAP2, LOC124900377, CCDC18, FHL1P1, RNA5SP189, RASSF8, ENSG00000254348, SREBF1,
ACADM, GPRC5A, FHAD1, ENSG00000230244, PDHA1, ENSG00000264300, CCDC86, MIR1273C, ENSG00000256640, FNDC3B, ENSG00000213904, DCAKD, NALCN, IGDCC4, ENSG00000004866, PHLDB3, MTHFD1L, IQGAP2, ZNF225-AS1, ENSG00000215156, AL117332.1, LRRC37B, RPL37, ENSG00000254733, ZSCAN5A,
TK2, MTCH1, CCT5, RN7SKP192, AVPI1, CLK3, ZNF223, PPFIBP1, CD22, AGPAT1, VTRNA1-2, CFLAR, SH3TC2, SLC39A11, NR2F2-AS1, USP9X, RGS20, AC134349.1, YAP1, ANKRD13A, ARFIP1, ODAD1, CADM4, ENSG00000214244, AC005342.1,
POFUT3, ENSG00000234695, MRPL24
